GO term: somatic recombination of immunoglobulin gene segments
Species: Macaca mulatta
Database: Gene Ontology annotations
Description: The process in which immunoglobulin genes are formed through recombination of the germline genetic elements, as known as immunoglobulin gene segments, within a single locus.
Identifier: GO:0016447
Synonyms: somatic recombination of antibody gene segments
Parent terms: is a somatic diversification of immune receptors via germline recombination within a single locus; is a somatic diversification of immunoglobulins
Child terms with annotated genes: somatic recombination of immunoglobulin genes involved in immune response (8); immunoglobulin V(D)J recombination (9)
Aspect: biological process
Evidence codes: IBA biological aspect of ancestor

Genes annotated directly (1):
- MSH3 (mutS homolog 3): involved in, IBA

Further genes annotated to more specific terms (17):
LIG4, SANBR, MSH2, NBN, NHEJ1, BATF, TCF3, NXPE3, YY1, PCYT1A, EXOSC3, CYREN, PRKDC, CD40LG, SMC4, XRCC4, SMC2
